# cytolytic granule membrane

Organism: Xenopus tropicalis
Source: Gene Ontology annotations
Aspect: cellular component
Evidence codes: IEA electronic annotation

The lipid bilayer surrounding the cytolytic granule.

Genes annotated directly (1):
- lamp1 (lysosomal-associated membrane protein 1): located in, IEA

Identifier: GO:0101004
Parent terms: is a lysosomal membrane; part of cytolytic granule
